Gene set: NDUFS4
Species: Homo sapiens
Database: Harmonizome dataset Pathway Commons Protein-Protein Interactions
Description: NADH dehydrogenase (ubiquinone) Fe-S protein 4, 18kDa (NADH-coenzyme Q reductase). This gene encodes an accessory subunit of the mitochondrial membrane respiratory chain NADH dehydrogenase (Complex I), or NADH:ubiquinone oxidoreductase, the first multi-subunit enzyme complex of the mitochondrial respiratory chain. Complex I plays a vital role in cellular ATP production, the primary source of energy for many crucial processes in living cells. It removes electrons from NADH and passes them by a series of different protein-coupled redox centers to the electron acceptor ubiquinone. In well-coupled mitochondria, the electron flux leads to ATP generation via the building of a proton gradient across the inner membrane. Complex I is composed of at least 41 subunits, of which 7 are encoded by the mitochondrial genome and the remainder by nuclear genes. [provided by RefSeq, Jul 2008] (NCBI Entrez Gene Database, 4724)
Link: http://www.ncbi.nlm.nih.gov/gene/4724
Set type: interacting protein
Association: protein-protein associations from low-throughput or high-throughput protein-protein interaction data
Measurement: association by data aggregation

Genes (52):
ABCD3, APP, ATP5PO, CACNA2D1, COX15, COXFA4, CYC1, DLAT, HNF4A, M6PR, MGST3, MRPL15, MTARC1, NDUFA10, NDUFA11, NDUFA12, NDUFA13, NDUFA2, NDUFA5, NDUFA6, NDUFA7, NDUFA8, NDUFA9, NDUFAF3, NDUFB10,
NDUFB11, NDUFB3, NDUFB5, NDUFB7, NDUFB8, NDUFB9, NDUFC2, NDUFS1, NDUFS2, NDUFS3, NDUFS5, NDUFS6, NDUFS7, NDUFS8, NDUFV1, NDUFV2, NDUFV3, NUP188, PRKACA, PRKN, PRPH, RPS2, TAF1, TOMM20, UBC,
UBE2G2, UQCRB
